BtuCD complex
Escherichia coli K-12, Gene Ontology annotations

Protein complex involved in cobalamin (vitamin B12) transport through the plasma membrane. In E. coli, the complex is a tetramer and consists of the cytoplasmic ATPase BtuD homodimer together with the transmembrane BtuC homodimer.

Identifier: GO:1990193
Synonyms: BtuC-BtuD complex; cobalamin transport complex, core subunit; vitamin B12 transport complex, core subunit
Parent terms: is a ATP-binding cassette (ABC) transporter complex
Aspect: cellular component
Evidence codes: IPI physical interaction

Genes annotated directly (2):
- btuC (vitamin B12 ABC transporter membrane subunit): part of, IPI PMID:12004122
- btuD (vitamin B12 ABC transporter ATP binding subunit): part of, IPI PMID:12004122
